Pathway: chondroitin sulfate biosynthesis (late stages)
Species: Homo sapiens
Database: HumanCyc, ConsensusPathDB

Genes (13):
CHST2 CHST12 UST CHSY3 CHST13 CHST15 CHST11 CSGALNACT1 CHST3 CSGALNACT2 CHPF CHST7 CHSY1
